intestinal type I enteroendocrine cell differentiation
Rattus norvegicus, Gene Ontology annotations

The process in which relatively unspecialized cells acquire specialized structural and/or functional features of an intestinal type I enteroendocrine cell. Intestinal type I enteroendocrine cells are found in the duodenum and jejunum and secrete cholecystokinin.

Identifier: GO:7770022
Synonyms: CCK cell differentiation
Parent terms: is a enteroendocrine cell differentiation; is a intestinal epithelial cell differentiation
Aspect: biological process
Evidence codes: IEA electronic annotation; ISO sequence orthology; ISS sequence or structural similarity

Genes annotated directly (1):
- Arx (aristaless related homeobox): involved in, ISS; IEA; ISO
